Organism: Mus musculus
Source: miEAA, miRPathDB GO Molecular function mature

microRNAs (2):
- mmu-miR-503-5p
- mmu-miR-664-3p

microRNA set: steroid hormone receptor activity
